Organism: Candidozyma auris
Source: Gene Ontology annotations
Aspect: cellular component
Evidence codes: IEA electronic annotation

Genes annotated directly: part of, IEA (13):
B9J08_003537, B9J08_001360, CJI97_005303, CJI97_005591, CJI97_005017, B9J08_001784, B9J08_001677, CJI97_001244, B9J08_004933, B9J08_005509, CJI97_002445, B9J08_005221, CJI97_002339

GO term: proton-transporting V-type ATPase, V0 domain
A protein complex that forms part of a proton-transporting V-type ATPase and mediates proton transport across a membrane. The V0 complex consists of at least four different subunits (a,c,d and e); six or more c subunits form a proton-binding rotor ring.
Identifier: GO:0033179
Parent terms: is a proton-transporting two-sector ATPase complex, proton-transporting domain; part of proton-transporting V-type ATPase complex
Child terms with annotated genes: vacuolar proton-transporting V-type ATPase, V0 domain (1)
